# Trophoblast progenitor cell, Placenta

Organism: Mus musculus
Source: CellMarker 2.0
Tissue: Placenta
Condition: normal

Marker genes (2):
- Tfap2c (transcription factor AP-2, gamma): experiment (PMID 33991488)
- Gjb3 (gap junction protein, beta 3): experiment (PMID 33991488)

Papers: Mouse totipotent stem cells capturedand maintained through spliceosomal repression. Cell 2021 (PMID 33991488)
